Transcription factor: ESX1 (ESX homeobox 1)
Species: Homo sapiens
Database: ChEA3 tissue library, lung
Content: genes co-expressed with the factor in samples of this tissue

Co-expressed genes (300):
RP11-244B22.7, SAGE1, RP11-475E11.9, SRSF2, TEAD4, GBX2, HCG4P5, RBMY2EP, MAGEA9, SACK1D, AURKB, SEMA4D, PUS7, GATA4, DDX12P, WDR3, CHTF18, TCHH, CTD-2139B15.1, NOP2, TROAP, CDCA3, DAP3, VAX2, SULT4A1,
MMP17, GPHN, PITX3, AC006538.4, CIP2A, RTEL1, PMS2P1, CTB-60B18.22, LRPPRC, OR10AE3P, PTCD3, GAPDH, KHDC4, WDR4, GARIN5A, RBM14-RBM4, RP11-49P4.7, NUP43, RP11-474G23.1, RRM2, KLF2P3, RIPPLY2, KCNC3, HNRNPA2B1, SLC16A1,
RP11-109L13.5, RINT1, AC006486.9, BCL2L12, XXBAC-BPG246D15.9, CTPS1, KREMEN2, WDR70, RCC1, CTB-14A14.2, RPS6KB2, TBX20, RAD54L, HNRNPAB, AC004987.10, DLX2, CROCCP2, FANCA, NOM1, MAP3K14, CTC-512J12.6, BOLA2P1, CT45A10, EXOSC3, CTAG1A,
TAF13, ADCK5, AJM1, C12orf57, DDX27, MAT2A, H1-0, DNAJC11, ADGRF3, ACAD9, MECR, CALR3, FOXL2, CCDC137, RP11-22B23.1, AC141586.5, UNCX, SMG5, RBM15, POLR2A, ABCC11, RP5-862P8.3, RP11-977G19.10, PPAT, CTAG1B,
RP11-77K12.1, CLNS1A, NPHP3-ACAD11, NPTX2, KCTD13, EZH2, NBPF15, RRP9, PDSS1, PWP2, ISYNA1, ZNRF2P3, H4C16, WARS2, CDC6, AC145212.1, MCIDAS, ZNF852, AC005307.3, RP1-313L4.4, UFSP1, CDCA2, ANAPC7, DAMA-236L13.20, HOXD11,
LHX3, ST7L, TTLL4, H2AC10P, HELLS, DDN, TRAIP, DHX37, RPS21, H2AC3P, ATXN7L2, KIF4B, H1-10, RRP7BP, FAM86HP, SRSF10, AC027612.6, TMPRSS15, OR8B9P, SPMAP2L, SOX3, PUS1, FBF1, AC104532.2, PFDN6,
H2BC13, AF131216.1, TM6SF2, DBF4B, PRPF38B, PSMD1, C5orf34, RP11-140C5.3, HOXA11, NTSR1, ITFG2, NDOR1, RFC5, RAD51AP1, VTA1P2, PHOSPHO2, TRAPPC14, NOP58, TEKT4P2, PPIA, PMS2P4, HJURP, LNP1, RPS26P4, SRPK1,
PEX14, CEP85, UBE2S, CCDC142, POLR2D, MAGOH, RMND1, BRD8, DISP3, C19orf81, SINHCAF, MYBBP1A, GRAMD1B, NANOGNBP3, DDX31, ZNF786, PPAN, BRME1, WDR77, STX16, YBX3, CCDC61, BUB1, NCAPH, TRMT10C,
CCR10, TFPI2, METTL1, RNF121, FBXL6, DGAT1, UNC93B4, TAF2, PPP6R3, MNAT1, ZNF280C, CACTIN, H2BC7, RNF216, SLC6A17, CTD-2583A14.10, MAGEA4, NSUN2, ZNF696, AK4P3, RP11-20I23.3, KIFC1, RNF123, IFT80, L3HYPDH,
UTP14A, TMEM259, RHEBL1, KLF14, MAGOHB, HOXD9, ALKBH1, INTS13, TMEM39B, CLPB, UBE2C, DIAPH3, CDK8, RP1-169K13.3, NOC2L, ANGPTL6, AC018712.2, DDX20, SYCP2L, TRAP1, TOE1, RP1-34B20.21, SUV39H2, WRAP53, IGF2BP3,
RFC3, GTPBP3, RP11-613H2.3, OTP, USP39, POLR3B, TFAP2A, LAS1L, DNAAF19, VSIG8, FANCG, NAA10, UBE2T, GFM1, SIKE1, TRIM37, KRASP1, PMS2, AFG3L2, PANK4, CT62, CLSPN, GDF9, CKS1B, TGIF1,
SPC24, FAHD2A, MORN1, DDX5, POLR1B, CDCA8, HAPLN2, DNAJC2, EMG1, NDUFV1, CTD-3105H18.16, C1orf122, TAF15, HGS, RHOT2, QSOX2, ODF2, RIOK1, PRDM13, WT1, HROB, CLASRP, CPNE1, RP11-196G11.1, ABCF1
